regulation of wound healing
Mus musculus, Gene Ontology annotations

Any process that modulates the rate, frequency, or extent of the series of events that restore integrity to a damaged tissue, following an injury.

Identifier: GO:0061041
Parent terms: is a regulation of response to wounding
Regulates: regulates wound healing
Child terms with annotated genes: regulation of blood coagulation (69); regulation of vascular wound healing (11); negative regulation of wound healing (66); positive regulation of wound healing (69); regulation of wound healing, spreading of epidermal cells (9)
Aspect: biological process
Evidence codes: IBA biological aspect of ancestor; IDA direct assay; IEA electronic annotation; IMP mutant phenotype; ISO sequence orthology; ISS sequence or structural similarity

Genes annotated directly (5):
- Tnfrsf12a (tumor necrosis factor receptor superfamily, member 12a): involved in, IEA; ISO
- Srsf6 (serine and arginine-rich splicing factor 6): involved in, ISS; IEA; ISO
- Cadm4 (cell adhesion molecule 4): involved in, IMP (occurs in endothelial cell) PMID:25893857; IBA; IEA; ISO
- Vil1 (villin 1): involved in, IDA PMID:12937273
- Plau (plasminogen activator, urokinase): involved in, IEA

Further genes annotated to more specific terms (133):
- Abhd17a (abhydrolase domain containing 17A)
- Actg1 (actin, gamma, cytoplasmic 1)
- Adamts18 (ADAM metallopeptidase with thrombospondin type 1 motif 18)
- Adra2a (adrenergic receptor, alpha 2a)
- Adtrp (androgen dependent TFPI regulating protein)
- Ajap1 (adherens junction associated protein 1)
- Alox12 (arachidonate 12-lipoxygenase)
- Alox5 (arachidonate 5-lipoxygenase)
- Angpt1 (angiopoietin 1)
- Angpt2 (angiopoietin 2)
- Ano6 (anoctamin 6)
- Anxa1 (annexin A1)
- Anxa2 (annexin A2)
- Anxa5 (annexin A5)
- Apoe (apolipoprotein E)
- Apoh (apolipoprotein H)
- Arfgef1 (ARF guanine nucleotide exchange factor 1)
- C1qtnf1 (C1q and tumor necrosis factor related protein 1)
- Cask (calcium/calmodulin dependent serine protein kinase)
- Cav1 (caveolin 1, caveolae protein)
- Ccl2 (C-C motif chemokine ligand 2)
- Ccn4 (cellular communication network factor 4)
- Cd109 (CD109 antigen)
- Cd36 (CD36 molecule)
- Cd9 (CD9 antigen)
- Ceacam1 (CEA cell adhesion molecule 1)
- Clasp1 (CLIP associating protein 1)
- Clasp2 (CLIP associating protein 2)
- Cldn1 (claudin 1)
- Cldn13 (claudin 13)
- Cldn3 (claudin 3)
- Cldn4 (claudin 4)
- Clec7a (C-type lectin domain family 7, member a)
- Cpb2 (carboxypeptidase B2)
- Crk (Crk proto-oncogene, adaptor protein)
- Cxcr4 (C-X-C motif chemokine receptor 4)
- Ddr2 (discoidin domain receptor family, member 2)
- Dmtn (dematin actin binding protein)
- Dsc2 (desmocollin 2)
- Duox1 (dual oxidase 1)
- Duox2 (dual oxidase 2)
- Emilin2 (elastin microfibril interfacer 2)
- Enpp4 (ectonucleotide pyrophosphatase/phosphodiesterase 4)
- Ephb2 (Eph receptor B2)
- Eppk1 (epiplakin 1)
- F11 (coagulation factor XI)
- F12 (coagulation factor XII (Hageman factor))
- F2 (coagulation factor II)
- F2r (coagulation factor II thrombin receptor)
- F2rl1 (F2R like trypsin receptor 1)
- F3 (coagulation factor III, tissue factor)
- F7 (coagulation factor VII)
- Fermt1 (fermitin family member 1)
- Fermt2 (fermitin family member 2)
- Fga (fibrinogen alpha chain)
- Fgb (fibrinogen beta chain)
- Fgf2 (fibroblast growth factor 2)
- Fgg (fibrinogen gamma chain)
- Fignl2 (fidgetin-like 2)
- Foxa2 (forkhead box A2)
- Foxc2 (forkhead box C2)
- Gp1ba (glycoprotein 1b, alpha polypeptide)
- Gp5 (glycoprotein 5 platelet)
- Hbegf (heparin-binding EGF-like growth factor)
- Hif1a (hypoxia inducible factor 1, alpha subunit)
- Hmgb1 (high mobility group box 1)
- Hpse (heparanase)
- Hras (Hras proto-oncogene, GTPase)
- Hrg (histidine-rich glycoprotein)
- Insl3 (insulin-like 3)
- Itgb1 (integrin beta 1 (fibronectin receptor beta))
- Kank1 (KN motif and ankyrin repeat domains 1)
- Klkb1 (kallikrein B, plasma 1)
- Kng1 (kininogen 1)
- Kng2 (kininogen 2)
- Mmrn1 (multimerin 1)
- Mtor (mechanistic target of rapamycin kinase)
- Muc16 (mucin 16)
- Mylk (myosin, light polypeptide kinase)
- Myoz1 (myozenin 1)
- Nfe2l2 (nuclear factor, erythroid derived 2, like 2)
- Opn5 (opsin 5)
- Pdgfa (platelet derived growth factor, alpha)
- Pdgfb (platelet derived growth factor subunit B)
- Pdgfra (platelet derived growth factor receptor, alpha polypeptide)
- Phldb2 (pleckstrin homology like domain, family B, member 2)
- Plat (plasminogen activator, tissue)
- Plaur (plasminogen activator, urokinase receptor)
- Plcg1 (phospholipase C, gamma 1)
- Plg (plasminogen)
- Prdx2 (peroxiredoxin 2)
- Prkcd (protein kinase C, delta)
- Prkce (protein kinase C, epsilon)
- Prkg1 (protein kinase, cGMP-dependent, type I)
- Proc (protein C)
- Psg23 (pregnancy-specific beta-1-glycoprotein 23)
- Pten (phosphatase and tensin homolog)
- Ptger4 (prostaglandin E receptor 4 (subtype EP4))
- Ptk2 (PTK2 protein tyrosine kinase 2)
- Reg3a (regenerating islet-derived 3 alpha)
- Reg3g (regenerating islet-derived 3 gamma)
- Rreb1 (ras responsive element binding protein 1)
- S100a9 (S100 calcium binding protein A9 (calgranulin B))
- Serpinc1 (serine (or cysteine) peptidase inhibitor, clade C (antithrombin), member 1)
- Serpine1 (serine (or cysteine) peptidase inhibitor, clade E, member 1)
- Serpine2 (serine (or cysteine) peptidase inhibitor, clade E, member 2)
- Serpinf2 (serine (or cysteine) peptidase inhibitor, clade F, member 2)
- Sh2b3 (SH2B adaptor protein 3)
- Slc12a2 (solute carrier family 12, member 2)
- Smad3 (SMAD family member 3)
- Smoc2 (SPARC related modular calcium binding 2)
- Src (src proto-oncogene, non-receptor tyrosine kinase)
- St3gal4 (ST3 beta-galactoside alpha-2,3-sialyltransferase 4)
- Tafa5 (TAFA chemokine like family member 5)
- Tbxa2r (thromboxane A2 receptor)
- Tfpi (tissue factor pathway inhibitor)
- Thbd (thrombomodulin)
- Thbs1 (thrombospondin 1)
- Tincr (TINCR ubiquitin domain containing)
- Tmem97 (transmembrane protein 97)
- Tmprss6 (transmembrane serine protease 6)
- Tmx1 (thioredoxin-related transmembrane protein 1)
- Tnf (tumor necrosis factor)
- Tpsab1 (tryptase alpha/beta 1)
- Tspan8 (tetraspanin 8)
- Ubash3b (ubiquitin associated and SH3 domain containing, B)
- Vegfb (vascular endothelial growth factor B)
- Vkorc1 (vitamin K epoxide reductase complex, subunit 1)
- Vtn (vitronectin)
- Vwf (Von Willebrand factor)
- Wfdc1 (WAP four-disulfide core domain 1)
- Wnt4 (WNT family member 4)
- Xbp1 (X-box binding protein 1)
